Organism: Danio rerio
Source: Alliance of Genome Resources disease annotations
Evidence codes: IEA electronic annotation

Associated genes (1):
- ubqln4 (ubiquilin 4): implicated via orthology, IEA based on DSK2 (Sce), Ubqn (Dme)

Disease: amyotrophic lateral sclerosis type 15
An amyotrophic lateral sclerosis that has material basis in mutation in the UBQLN2 gene on chromosome X.
Identifier: DOID:0060206
Synonyms: ALS15; amyotrophic lateral sclerosis 15; amyotrophic lateral sclerosis 15, with or without frontotemporal dementia; UBQLN2-RELATED DISORDER
Parent terms: is a amyotrophic lateral sclerosis; is a frontotemporal dementia
